PE(20:4(5Z,8Z,11Z,14Z)/24:1(15Z))
Homo sapiens, Harmonizome dataset HMDB Metabolites of Enzymes

Link: http://www.hmdb.ca/metabolites/HMDB09410
Set type: metabolite
Association: protein-metabolite associations by manual literature curation
Measurement: association by literature curation

Genes (42):
ABHD4, ATP10A, ATP10B, ATP10D, ATP11A, ATP11B, ATP11C, ATP8A1, ATP8A2, ATP8B1, ATP8B2, ATP8B3, ATP8B4, ATP9A, CEPT1, NAPEPLD, PEBP1, PEBP4, PEMT, PISD, PLA2G10, PLA2G12B, PLA2G1B, PLA2G2D, PLA2G2E,
PLA2G2F, PLA2G3, PLA2G4A, PLA2G4B, PLA2G5, PLA2G6, PLD1, PLD2, PLD3, PLD4, PLSCR1, PLSCR2, PLSCR3, PLSCR4, PLSCR5, PLTP, SELENOI
